ISOSORBIDE DINITRATE
Homo sapiens, DSigDB

Evidence: approved drug, PubChem bioassay activity

Targets (4):
- GUCY1A1 (guanylate cyclase 1 soluble subunit alpha 1)
- GUCY1A2 (guanylate cyclase 1 soluble subunit alpha 2)
- GUCY1B1 (guanylate cyclase 1 soluble subunit beta 1)
- GUCY1B2 (guanylate cyclase 1 soluble subunit beta 2 (pseudogene))
